Organism: Homo sapiens
Source: CellMarker 2.0
Tissue: Undefined
Condition: normal

Marker genes (21):
- CD2 (CD2 molecule): company (PMID )
- IL2RA (interleukin 2 receptor subunit alpha): reported as CD25; company (PMID )
- CCR7 (C-C motif chemokine receptor 7): experiment (PMID 34038736)
- CD7 (CD7 molecule): company (PMID ); experiment (PMID 33472060)
- CD8A (CD8 subunit alpha): reported as CD8; company (PMID ); experiment (PMID 32405063, 34465366); review (PMID 30324425)
- CD45RA: experiment (PMID 34038736)
- NKG7 (natural killer cell granule protein 7): experiment (PMID 34587478)
- KLRB1 (killer cell lectin like receptor B1): experiment (PMID 33472060)
- CD27 (CD27 molecule): company (PMID ); experiment (PMID 34038736)
- CD162E: experiment (PMID 33584657)
- TCRαβ: review (PMID 30324425)
- pfcSNPs: experiment (PMID 35022146)
- CD5 (CD5 molecule): company (PMID )
- SELL (selectin L): reported as CD62L; experiment (PMID 33584657)
- IL7R (interleukin 7 receptor): experiment (PMID 33472060)
- CD3: company (PMID )
- α4β7: experiment (PMID 33584657)
- CD3D (CD3 delta subunit of T-cell receptor complex): experiment (PMID 34587478)
- CD3E (CD3 epsilon subunit of T-cell receptor complex): experiment (PMID 32405063, 34587478)
- CD162P: experiment (PMID 33584657)
- CD28 (CD28 molecule): company (PMID )

Cell type: CD8+ T cell, Undefined
Cell Ontology: CL:0000625
Papers: Investigating the aetiology of adverse events following HPV vaccination with systems vaccinology. Cellular and molecular life sciences : CMLS 2019 (PMID 30324425) | High systemic and tumor-associated IL-8 correlates with reduced clinical benefit of PD-L1 blockade. Nature medicine 2020 (PMID 32405063) | Human intestinal tissue-resident memory T cells comprise transcriptionally and functionally distinct subsets. Cell reports 2021 (PMID 33472060) | A T-Cell Surface Marker Panel Predicts Murine Acute Graft-Versus-Host Disease. Frontiers in immunology 2021 (PMID 33584657) | Divergent clonal differentiation trajectories establish CD8 + memory T cell heterogeneity during acute viral infections in humans. Cell reports 2021 (PMID 34038736) | AMULET: a novel read count-based method for effective multiplet detection from single nucleus ATAC-seq data. Genome biology 2021 (PMID 34465366) | Single-cell analysis of COVID-19, sepsis, and HIV infection reveals hyperinflammatory and immunosuppressive signatures in monocytes. Cell reports 2021 (PMID 34587478) | Functional coding haplotypes and machine-learning feature elimination identifies predictors of Methotrexate Response in Rheumatoid Arthritis patients. EBioMedicine 2022 (PMID 35022146)
